DEK
Homo sapiens, miEAA, NPInter mature

microRNAs (84):
hsa-miR-3065-3p hsa-miR-607 hsa-miR-548x-3p hsa-miR-592 hsa-miR-4288 hsa-miR-96-5p hsa-miR-1283 hsa-miR-597-5p hsa-miR-3143 hsa-miR-1323 hsa-miR-3191-3p hsa-miR-1292-5p hsa-miR-410-3p hsa-miR-548o-3p hsa-miR-3168 hsa-miR-548c-3p hsa-miR-181a-3p hsa-miR-1272 hsa-miR-381-3p hsa-miR-302c-3p hsa-miR-181d-5p hsa-miR-4262 hsa-miR-551b-3p hsa-miR-2117 hsa-miR-514b-3p
hsa-miR-518a-3p hsa-miR-181c-3p hsa-miR-7-1-3p hsa-miR-616-3p hsa-miR-4276 hsa-miR-4272 hsa-miR-330-3p hsa-miR-628-3p hsa-miR-487a-3p hsa-miR-466 hsa-miR-425-3p hsa-miR-520d-3p hsa-miR-514a-3p hsa-miR-543 hsa-miR-10b-3p hsa-miR-300 hsa-miR-4289 hsa-miR-302f hsa-miR-541-3p hsa-miR-200b-3p hsa-miR-452-3p hsa-miR-186-3p hsa-miR-4307 hsa-miR-761 hsa-miR-2116-3p
hsa-miR-26b-3p hsa-miR-429 hsa-miR-219a-2-3p hsa-miR-548e-3p hsa-miR-548f-3p hsa-miR-1322 hsa-miR-489-3p hsa-miR-181b-5p hsa-miR-599 hsa-miR-548a-3p hsa-miR-3163 hsa-miR-548d-3p hsa-miR-7-2-3p hsa-miR-744-3p hsa-miR-759 hsa-miR-3145-3p hsa-miR-154-3p hsa-miR-148a-3p hsa-miR-524-3p hsa-miR-655-3p hsa-miR-1208 hsa-miR-1245a hsa-miR-1287-5p hsa-miR-527 hsa-miR-578
hsa-miR-1305 hsa-miR-130b-3p hsa-miR-942-5p hsa-miR-138-2-3p hsa-miR-200c-3p hsa-miR-421 hsa-miR-579-3p hsa-miR-424-3p hsa-miR-1284
